# Liver-L2-Cholangiocyte

Organism: Homo sapiens
Source: Enrichr library Azimuth 2023
Set type: marker genes of a cell type
Resource: https://azimuth.hubmapconsortium.org/

Genes (9):
SPP1 TACSTD2 FXYD2 KRT7 DEFB1 KRT19 EGRI1 KRT8 TM4SF4
